SLC35G5 (Homo sapiens): relations recorded in curated interaction databases

SLC35G5 interacts with BCL2L13 (IntAct/BioGRID) [PMID 32296183].